Organism: Homo sapiens
Source: Harmonizome dataset HPO Gene-Disease Associations
Set type: phenotype
Association: gene-phenotype associations by mapping disease genes to disease phenotypes
Measurement: association by data aggregation

Genes (59):
- WDR81 (WD repeat domain 81)
- CEP135 (centrosomal protein 135)
- POMT2 (protein O-mannosyltransferase 2)
- UROC1 (urocanate hydratase 1)
- L2HGDH (L-2-hydroxyglutarate dehydrogenase)
- KIF7 (kinesin family member 7)
- TSHB (thyroid stimulating hormone subunit beta)
- ARHGEF9 (Cdc42 guanine nucleotide exchange factor 9)
- NIN (ninein)
- SLC35C1 (solute carrier family 35 member C1)
- TMEM237 (transmembrane protein 237)
- UBE3A (ubiquitin protein ligase E3A)
- AP4M1 (adaptor related protein complex 4 subunit mu 1)
- EHMT1 (euchromatic histone lysine methyltransferase 1)
- RAB3GAP2 (RAB3 GTPase activating non-catalytic protein subunit 2)
- MECP2 (methyl-CpG binding protein 2)
- AP4E1 (adaptor related protein complex 4 subunit epsilon 1)
- STXBP1 (syntaxin binding protein 1)
- SOBP (sine oculis binding protein homolog)
- TCF4 (transcription factor 4)
- CC2D1A (coiled-coil and C2 domain containing 1A)
- PHF6 (PHD finger protein 6)
- FOXG1 (forkhead box G1)
- SRD5A3 (steroid 5 alpha-reductase 3)
- NRXN1 (neurexin 1)
- PGAP2 (post-GPI attachment to proteins 2)
- ACO2 (aconitase 2)
- AP4S1 (adaptor related protein complex 4 subunit sigma 1)
- SNAP29 (synaptosome associated protein 29)
- ROGDI (rogdi atypical leucine zipper)
- ACOX1 (acyl-CoA oxidase 1)
- SMARCA2 (SWI/SNF related BAF chromatin remodeling complex subunit ATPase 2)
- ZNF592 (zinc finger protein 592)
- NAGA (alpha-N-acetylgalactosaminidase)
- OFD1 (OFD1 centriole and centriolar satellite protein)
- UBE3B (ubiquitin protein ligase E3B)
- TBC1D20 (TBC1 domain family member 20)
- SUCLG1 (succinate-CoA ligase GDP/ADP-forming subunit alpha)
- LARP7 (La ribonucleoprotein 7, transcriptional regulator)
- SLC16A2 (solute carrier family 16 member 2)
- SLC9A6 (solute carrier family 9 member A6)
- ATRX (ATRX chromatin remodeler)
- MGAT2 (alpha-1,6-mannosyl-glycoprotein 2-beta-N-acetylglucosaminyltransferase)
- DMPK (DM1 protein kinase)
- POMT1 (protein O-mannosyltransferase 1)
- MEF2C (myocyte enhancer factor 2C)
- PIGV (phosphatidylinositol glycan anchor biosynthesis class V)
- ARX (aristaless related homeobox)
- KDM5C (lysine demethylase 5C)
- AP4B1 (adaptor related protein complex 4 subunit beta 1)
- POMGNT1 (protein O-linked mannose N-acetylglucosaminyltransferase 1 (beta 1,2-))
- NDE1 (nudE neurodevelopment protein 1)
- SPTAN1 (spectrin alpha, non-erythrocytic 1)
- PNKP (polynucleotide kinase 3'-phosphatase)
- TUBA1A (tubulin alpha 1a)
- PEX1 (peroxisomal biogenesis factor 1)
- CDKL5 (cyclin dependent kinase like 5)
- CTSD (cathepsin D)
- NKX2-5 (NK2 homeobox 5)

Set: intellectual disability, severe
Severe mental retardation is defined as an intelligence quotient (IQ) in the range of 20-34. (Human Phenotype Ontology, HP_0010864)
Link: http://compbio.charite.de/hpoweb/showterm?id=HP:0010864
